PMC5752532-oncotarget-08-109436-s005.xlsx-Up-Unnamed 332
Homo sapiens, Enrichr library Rummagene signatures

Study: PMC5752532
Set type: gene sets mined from supplementary tables of open-access papers
Resource: https://rummagene.com/

Labelled up (10):
PARP12, PSMA6, TNPO1, IMMT, WARS1, POLR2H, RUVBL1, FN3KRP, HPRT1, MOS
